GO term: glyoxylate catabolic process
Species: Pseudomonas aeruginosa PAO1
Database: Gene Ontology annotations
Description: The chemical reactions and pathways resulting in the breakdown of glyoxylate, the anion of glyoxylic acid, HOC-COOH.
Identifier: GO:0009436
Synonyms: glyoxylate breakdown; glyoxylate catabolism; glyoxylate degradation
Parent terms: is a aldehyde catabolic process; is a glyoxylate metabolic process; is a monocarboxylic acid catabolic process
Aspect: biological process
Evidence codes: IBA biological aspect of ancestor; IEA electronic annotation

Genes annotated directly (2):
- gcl (glyoxylate carboligase): involved in, IEA
- glcB (malate synthase G): involved in, IBA
